# HP_CLONIC_SEIZURE

Organism: Homo sapiens
Source: MSigDB 2026.2.Hs, Human Phenotype Ontology

Clonic seizure. A clonic seizure is a type of motor seizure characterized by sustained rhythmic jerking, that is regularly repetitive. [https://orcid.org/0000-0002-1735-8178, PMID:11580774]

Members (95):
ACSF3, ADAM22, ALDH7A1, ARX, ASNS, ATP1A2, ATP1A3, ATP6V0A1, ATP6V1A, CACNA1E, CACNA2D1, CASK, CDKL5, CNKSR2, COQ4, COX11, CRELD1, CUX2, DENND5A, DMXL2, DNM1, DOT1L, DPM2, ELFN1, FRRS1L,
FZR1, GABBR2, GABRA1, GABRG2, GLUL, GLYCTK, GNAO1, GNB1, GRIA2, GRIK2, GRIN1, GRIN2A, GRM7, GTF3C3, HCN1, INPP4A, KCNA1, KCNH5, KCNK4, KCNQ2, KCNQ3, KCNT1, KIF5A, KIF5C, LGI1,
MCCC1, MDGA2, MICAL1, NAGS, NAPB, NEUROD2, PACS2, PCDH12, PCDH19, PEX1, PEX3, PIGA, PIGP, PIGQ, PLCB1, PLPBP, PNKP, PRRT2, PSAP, RELN, RHOBTB2, RNH1, RNU2-2, RNU5B-1, SATB1,
SCN1A, SCN1B, SCN2A, SCN3A, SCN8A, SCN9A, SIK1, SLC12A5, SLC25A22, SLC32A1, SMARCAL1, SPTBN1, SRPX2, ST3GAL3, TBC1D24, TPK1, TRIM8, UFSP2, UGGT1, WWOX

Exact source: HP:0020221
